# Cerebellar Lesion Nos

Organism: Homo sapiens
Source: Harmonizome dataset DisGeNET Gene-Disease Associations
Set type: disease
Association: gene-disease associations curated from genetic association studies
Measurement: genetic association by data aggregation from genome-wide association and other genetic association studies

Genes (9):
- ATF2 (activating transcription factor 2)
- FMR1 (fragile X messenger ribonucleoprotein 1)
- GDNF (glial cell derived neurotrophic factor)
- IGF1 (insulin like growth factor 1)
- PRNP (prion protein (Kanno blood group))
- SLC17A7 (solute carrier family 17 member 7)
- TPO (thyroid peroxidase)
- TSC1 (TSC complex subunit 1)
- TSC2 (TSC complex subunit 2)

Link: https://www.disgenet.org/browser/0/1/0/C0742035
